Organism: Homo sapiens
Source: Harmonizome dataset GeneSigDB Published Gene Signatures
Set type: PubMedID
Association: gene-PubMedID associations by PubMedID of publication reporting gene signature
Measurement: association by data aggregation

Genes (49):
HBEGF, OLR1, CCN2, UGCG, MMP13, INHBA, C1orf116, RGS4, CXCL6, SOD2, DUSP1, CDKN1A, AKAP12, CCL20, MYBL1, STYK1, SAMD4A, PTX3, SLC30A1, ID3, NFKB2, EDN1, GBP1, KRT17, DUSP14,
CXCL8, USP53, TUFT1, ETS1, CLDN1, SNAPC1, DAPP1, SERPINB2, CXCL5, CXCR4, CCN1, ATF3, CXCL3, ID2, IL1B, PTGS2, IL6, MYL12A, ADRB2, CD55, BIRC3, ADM, KRT6B, TNFAIP3

Gene list: 16357169-Table1
Study: PMID:16357169
Link: http://genesigdb.org/genesigdb/signaturedetail.jsp?signatureId=16357169-Table1
